Set: TG(22:1(13Z)/20:4(8Z,11Z,14Z,17Z)/20:3n6)
Species: Homo sapiens
Database: Harmonizome dataset HMDB Metabolites of Enzymes
Link: http://www.hmdb.ca/metabolites/HMDB51838
Set type: metabolite
Association: protein-metabolite associations by manual literature curation
Measurement: association by literature curation

Genes (34):
- PNLIP (pancreatic lipase)
- PLB1 (phospholipase B1)
- DGAT2 (diacylglycerol O-acyltransferase 2)
- LIPA (lipase A, lysosomal acid type)
- APOA4 (apolipoprotein A4)
- SLC27A1 (solute carrier family 27 member 1)
- MGLL (monoglyceride lipase)
- APOB (apolipoprotein B)
- PNLIPRP2 (pancreatic lipase related protein 2 (gene/pseudogene))
- CES1 (carboxylesterase 1)
- CETP (cholesteryl ester transfer protein)
- CD36 (CD36 molecule (CD36 blood group))
- LIPF (lipase F, gastric type)
- PNPLA3 (patatin like domain 3, 1-acylglycerol-3-phosphate O-acyltransferase)
- APOC3 (apolipoprotein C3)
- PNPLA4 (patatin like domain 4, phospholipase and triacylglycerol lipase)
- APOE (apolipoprotein E)
- APOA1 (apolipoprotein A1)
- CPT2 (carnitine palmitoyltransferase 2)
- MOGAT2 (monoacylglycerol O-acyltransferase 2)
- LPL (lipoprotein lipase)
- LIPC (lipase C, hepatic type)
- MTTP (microsomal triglyceride transfer protein)
- CPT1A (carnitine palmitoyltransferase 1A)
- MOGAT1 (monoacylglycerol O-acyltransferase 1)
- LIPG (lipase G, endothelial type)
- LIPE (lipase E, hormone sensitive type)
- APOA5 (apolipoprotein A5)
- MOGAT3 (monoacylglycerol O-acyltransferase 3)
- CPT1B (carnitine palmitoyltransferase 1B)
- P4HB (prolyl 4-hydroxylase subunit beta)
- PNLIPRP1 (pancreatic lipase related protein 1)
- DGAT1 (diacylglycerol O-acyltransferase 1)
- CEL (carboxyl ester lipase)
